# Hemiplegia

Organism: Homo sapiens
Source: Harmonizome dataset DisGeNET Gene-Disease Associations
Set type: disease
Association: gene-disease associations curated from genetic association studies
Measurement: genetic association by data aggregation from genome-wide association and other genetic association studies

Genes (133):
ABCA1, ABCC6, ADAR, AFG3L2, AIPL1, APOA1, ARG1, ARNT2, ATP1A2, ATP1A3, ATP1A4, B3GALNT2, BMPR1A, CACNA1A, CALCA, CAVIN2, CBS, CEP290, CGA, COL4A1, CPT1A, CRB1, CRX, CSAD, DNASE1L3,
ENPP1, EPCAM, ERGIC1, EXT1, EXT2, F5, FAN1, FGFR1, FKRP, FKTN, GABRD, GDF3, GDF6, GJB2, GJB6, GMPPB, GUCY2D, HESX1, HMGCL, HNRNPU, HPRT1, IFIH1, IFT140, IKBKG, IMPDH1,
IQCB1, KCNA1, KCNA5, KCNA6, KCNAB2, KCNJ13, KCNK18, KRAS, L1CAM, LAGE3, LARGE1, LCA5, LRAT, MECP2, MEOX1, MLH1, MLH3, MMUT, MSH2, MSH6, MT-ATP8, NAGA, NMNAT1, NOTCH3, NUP107,
NUP133, OSGEP, OTX2, PCYT1A, PDGFRB, PEX7, PHYH, PIK3CA, PMM2, PMS1, PMS2, PNKD, PNPLA6, POMGNT1, POMT1, POMT2, PRDM16, PRKCSH, PRNP, PROKR2, PRRT2, PTEN, RD3, RDH12, RERE,
RNASEH2A, RNASEH2B, RNASEH2C, RNF216, RPE65, RPGRIP1, RPS20, RRM2B, SAMHD1, SCN1A, SEMA4A, SKI, SLC12A6, SLC1A3, SLC2A1, SMARCB1, SOX2, SOX3, SPATA7, TBC1D24, TGFBI, TGFBR2, TP53, TP53RK, TPRKB,
TREX1, TTPA, TUBB6, TULP1, USP45, VHL, WDR4, WDR73

Link: https://www.disgenet.org/browser/0/1/0/C0521662
